GO term: nuclear microtubule
Species: Schizosaccharomyces pombe
Database: Gene Ontology annotations
Description: Any microtubule in the nucleus of a cell.
Identifier: GO:0005880
Parent terms: is a microtubule; part of nucleus
Aspect: cellular component
Evidence codes: IDA direct assay

Genes annotated directly (1):
- mal3 (microtubule-binding protein Mal3): is active in, IDA (existence overlaps mitotic M phase) PMID:30973898
